Phenotype: ischium hypoplasia
Species: Mus musculus
Database: Mouse Genome Informatics, Mammalian Phenotype annotations of single-gene genotypes
Description: decrease in the number of normal cells in normal arrangement in the ischium, typically resulting in decreased size
Identifier: MP:0004690
Synonyms: hypoplastic ischium; ischium bone hypoplasia
Parent terms: is a small ischium

Genes whose perturbation gives this phenotype (2):
- srn (siren): srn/srn
- Runx2 (runt related transcription factor 2): Runx2<tm1Mjo>/Runx2<+> PMID:9182764
